# preopto-hypothalamic area

Organism: Mus musculus
Source: Enrichr library Allen Brain Atlas
Set type: genes expressed above or below the brain average in a brain structure
Resource: http://www.brain-map.org/

Up-regulated or higher (301):
Aadac, Actrt2, Adam28, Adam30, Adamts18, Aff4, Aga, Ahsg, Akr1b10, Aldoc, Alppl2, Amacr, Anapc4, Ap4m1, Hap1, Arhgap27, Arhgap36, Arl10, Arl6, Arl5b, Arr3, Art4, Aspn, Atf3, Atg10,
Atoh1, Atp13a4, Avp, Awat2, Baiap3, Blcap, Borcs5, Bpifa1, C10ORF10, C12ORF10, C17ORF58, Cadm1, Calcr, Camp, Cartpt, Castor1, Catsperb, Ccn4, Ccnb1, Ccnj, Cct6b, Cd320, Cd99l2, Cdkn2c, Cebpe,
Chtf18, Cln3, Cnn2, Col15a1, Col9a2, Colec11, Coq8b, Cpa1, Ctxn2, Cwc15, Cxcl13, Cyb561d2, Cybb, Cyp26a1, Dcxr, Ddx19b, Ddx39b, Degs2, Derl3, Dlk1, Dlx1, Dnajb4, Dnase2a, Donson, Dppa4,
Dync2h1, Eaf2, Ece2, Efhd1, Efna5, Eno4, Epm2aip1, Epx, Ern1, Erp29, Esr1, Fam53a, Fbxl4, Fbxo10, Fcrla, Fezf1, Fgd6, Fkbp6, Fmo1, Frmpd2, Fstl5, Fxyd4, Fxyd6, G6pc1, Gabrg1,
Gabrq, Gad2, Gal, Galr1, Rgs16, Gdpd2, Get1, Gnb2, Gnl3l, Gnmt, Gpatch2, Gpc3, Gpr101, Gpr22, Gpr50, Gpr62, Gpx3, Grb10, Gsta3, Gtf3c5, Ngb, Hal, Heatr1, Hdc, Hesx1,
HIST1H2BI, Hook3, Hoxa10, Hs6st2, Hsd17b13, Ifit1bl2, Igbp1, Igf2bp1, Il17b, Il27ra, Il4, Impg1, Insl5, Ints9, Itgb6, Itgb7, Itih3, Jmjd8, Kcne4, Kcnv2, KIAA0895, Kiss1r, Klhl15, Kprp, Krt8,
Lair1, Lmo1, Lrrc40, Lsm2, Ltf, Ly86, Magel2, Magohb, Mamstr, Map3k11, Map3k15, Mapkap1, Marcksl1, Masp2, Mbl2, Mcm4, Mesd, Mettl1, Mlana, Mlc1, Mmachc, Mgat1, Mogat2, Morn1, Mpg,
Mpo, Ms4a5, Pip, Mttp, Muc13, N4bp2l1, Ncr1, Ndn, Nfkbid, Nipal4, Nipsnap3a, Nlrx1, Nnat, Npr2, Nr2f2, Nts, Nudcd2, Nupr1, Odad4, Or4k5, Otp, Oxt, P3h3, Pacrgl, Parp8,
Pcdh17, Pcdh8, Pcdhgc3, Pcsk1n, Pdik1l, Peg10, Peli1, Pgr, Plcb2, Plin5, Plpp2, Plscr1, Pnoc, Podxl2, Prmt2, Prpsap1, Prpsap2, Qpct, Ralb, Rbbp6, Rbbp8, Rbmx2, REG1B, Reg4, Rftn1,
Rgs10, Rhbdd2, Ripk3, Ripply3, Rlbp1, Rnase13, Rnpc3, Rorb, Rpl3l, Rps21, Rtl3, Rwdd2a, Rxfp3, Sass6, Scara5, Scg2, Scml4, Sell, SERPINA1, Sft2d2, Sgcg, Sh3yl1, Sigirr, Slc13a1, Slc17a2,
SLC22A24, Slc25a24, Slc25a32, Slc25a34, Slc4a1, Slc5a11, Slc5a2, Slc67a1, Slc6a18, Smpd2, Sod3, Spata9, Spink5, Spint2, Ssbp4, Ssh1, Stat5b, Surf4, Syt10, Tac2, Tbc1d10c, Tcea1, Tex101, Tex22, Tex28,
Tfap2e, Thsd1, Tlx2, Tmem161b, Tmem176a, Tmem190, Tmem234, Tmprss11d, Trh, Trpc5, Ttc24, Ttll4, Tubg2, Txndc11, Txndc5, Ulk3, Usp11, Vax1, Wdpcp, Wdr6, Zbtb5, Zcchc12, Zdbf2, Zfp263, Zfp57,
ZNF362

Down-regulated or lower (300):
Abcg1, Acad11, Acer2, Actl6a, Adamts17, Adap1, Adcy1, Adgrg4, Adgrl1, Agbl4, AKR1C3, Ap1g2, Apba1, Arhgef37, Arl6ip4, Arl8b, Asah2, Asap1, Atg16l1, Atg4b, Atg9a, Atp13a3, Atp5mg, Atp6v1g1, Atp9b,
Bace1, Bag5, Bbs1, Bicd2, Bin3, Bnip1, Bud13, C11ORF87, C15ORF59, C18ORF32, C1ORF27, C4ORF19, C4ORF50, C6ORF106, C6ORF47, C9ORF3, Cbx6, Cbx8, Ccdc154, Ccdc43, Ccdc66, Ccdc88a, Cdh7, Cdk14, Cdk16,
Cdk5rap2, Cep43, Cerk, Chchd7, Cog6, Cops5, Coro1b, Cpeb1, Cpeb3, Ddx49, Dexi, Dhx16, Dnaaf10, Drg2, Ebag9, Ehd3, Ehmt2, Eif1ax, Eif2b3, EIF2S3, Eml1, Eml4, Eno1, Eny2, Epha8,
Exoc6b, Fam131b, Fam8a1, Farsa, Fbxo11, Fbxo7, Fibcd1, Foxi1, Foxk2, Fxyd3, Gab1, Gbf1, Gkn1, Glrx5, Glt8d2, Gnal, Gopc, Gpr12, Gpr158, Gramd1b, Grb14, Gspt1, Gtf2h5, Gtpbp1, Gtpbp2,
Gucy1a2, Hadha, Hcfc1r1, Hdac1, Hdac9, Hephl1, Hexa, Hkdc1, Cpd, Hs6st1, Iffo1, Ift88, Igf1r, Impa1, Inhbb, Inpp4a, Inpp5a, Ints6l, Irag2, Jrkl, Kansl1l, Katnb1, Kazald1, Kcnj11, Kcnj3,
Kcnma1, Kctd3, Khdc4, KIAA1217, Kif1c, Kmt5a, Kpna2, Krt222, Krt73, Ksr1, L3mbtl4, Lama3, Lamtor3, Larp4, Lrig2, Lrrc4, Lsm14b, Lypla1, Bap1, Man2a1, Mapk13, Mapk8, Mark1, Mcm2, Med24,
Med4, Mfap3l, Mgat3, Mgat5, Mier1, Mipol1, Mix23, Mllt6, Mlx, Mlxip, Mob2, Mrpl3, Mrpl49, Mrs2, Mtch2, Mthfd2l, Mtrex, Mylk3, Naaladl2, Napg, Ncapd3, Ncbp2, Ncoa1, Ndc80, Ndufa3,
Nek1, Nfic, Nipa1, Nkiras1, Notch1, Npat, Nphp4, Nrk, Nsmce2, Ntng2, Nuak2, Pabpc5, Paqr9, Patj, Pcdhb8, Pdhx, Pebp1, Peds1, Pfn1, Pgs1, Pls1, Polg, Polr3a, Ppm1b, Ppp1r3d,
Ppp2r2d, Prdm15, Prdm2, Prrt3, Psmc1, Psmd9, Ptcd3, Ptk7, Purg, Pygo2, Rab11fip5, Rab3ip, Rabep1, Rad52, Ralgapa1, Ralgapa2, Ralgps1, Rapgef5, Rcbtb1, Rgs7bp, Rims1, Rims4, Rlf, Rnf166, Rnf217,
Rpa1, Rpp14, Rps6ka3, Ruvbl1, Rwdd1, Sae1, Sclt1, Scn4b, Scn8a, Selenoi, Septin5, Septin7, Serf2, Sgpl1, Sh3pxd2a, Siae, Siah2, Skic8, Skp2, Slc25a26, Slc25a37, Slc25a40, Slc34a3, Slc45a1, Slc6a8,
Smad1, Smc2, Smg6, Snf8, Soat1, St3gal6, Stard10, Suds3, Supv3l1, Sv2b, Syt7, Taf1b, Tbc1d9, Tfip11, Tg, Tmem184c, Tmem216, Tomm22, Traf2, Trak1, Trim23, Trim37, Ttc39b, Ube4b, Ubxn8,
Uevld, Ugcg, Ugt1a6a, Usp5, Vax2, Vps13a, Vps18, Vps25, Wars1, Wasf3, Wdr75, Wwp1, Ypel4, Zc3h4, Zc3h7b, Zfp2, Zfp212, Zfp382, Zfp609, Zfp62, Zkscan6, Zmat3, ZNF180, Znhit2, Zswim7
